GO term: leukocyte mediated cytotoxicity
Species: Sus scrofa
Database: Gene Ontology annotations
Description: The directed killing of a target cell by a leukocyte.
Identifier: GO:0001909
Synonyms: immune cell mediated cell death; immune cell mediated cell killing; immune cell mediated cytotoxicity; leucocyte mediated cytotoxicity
Parent terms: is a cell killing; is a leukocyte mediated immunity
Child terms with annotated genes: antibody-dependent cellular cytotoxicity (3); T cell mediated cytotoxicity (7); natural killer cell mediated cytotoxicity (20); neutrophil mediated cytotoxicity (6)
Aspect: biological process
Evidence codes: IEA electronic annotation

Genes annotated directly (2):
- PRF1 (perforin 1): involved in, IEA
- STXBP2 (syntaxin binding protein 2): involved in, IEA

Further genes annotated to more specific terms (34):
- VAMP8 (vesicle associated membrane protein 8)
- F2 (coagulation factor II, thrombin)
- ULBP1 (UL16 binding protein 1)
- GZMB (granzyme B)
- PLEKHM2 (pleckstrin homology and RUN domain containing M2)
- KIF5B (kinesin family member 5B)
- VAMP7 (vesicle associated membrane protein 7)
- CTSH (cathepsin H)
- PCYOX1L (prenylcysteine oxidase 1 like)
- A0A286ZLI7
- CEBPG (CCAAT enhancer binding protein gamma)
- ELANE (elastase, neutrophil expressed)
- CORO1A (coronin 1A)
- PIK3R1 (phosphoinositide-3-kinase regulatory subunit 1)
- LOC110260307
- A0A287A642
- KLRK1 (killer cell lectin like receptor K1)
- CTSC (cathepsin C)
- MPO (myeloperoxidase)
- PIK3CB (phosphatidylinositol-4,5-bisphosphate 3-kinase catalytic subunit beta)
- AZU1 (azurocidin 1)
- PVR (PVR cell adhesion molecule)
- LOC106508817 (retinoic acid early transcript 1E-like)
- VAV1 (vav guanine nucleotide exchange factor 1)
- CD226 (CD226 molecule)
- CD2 (CD2 molecule)
- DAO (D-amino acid oxidase)
- FCGR1A (Fc gamma receptor Ia)
- NFKBIZ (NFKB inhibitor zeta)
- LOC100521998 (retinoic acid early transcript 1E-like)
- FCGR3A (Fc gamma receptor IIIa)
- A0A287B6K9
- EMP2 (epithelial membrane protein 2)
- STX11 (syntaxin 11)
